Organism: Homo sapiens
Source: DoRothEA
Confidence scale: A (highest, curated) to E (lowest, predicted from motifs or co-expression)

Confidence C, positive mode of regulation (66):
- ANKRD11 (ankyrin repeat domain 11)
- AP3D1 (adaptor related protein complex 3 subunit delta 1)
- ARID1A (AT-rich interaction domain 1A)
- ATXN2 (ataxin 2)
- BRD4 (bromodomain containing 4)
- CACNA1A (calcium voltage-gated channel subunit alpha1 A)
- CDKAL1 (CDKAL1 threonylcarbamoyladenosine tRNA methylthiotransferase)
- CNOT1 (CCR4-NOT transcription complex subunit 1)
- CREBBP (CREB binding lysine acetyltransferase)
- CTSB (cathepsin B)
- DENND5A (DENN domain containing 5A)
- DYRK1A (dual specificity tyrosine phosphorylation regulated kinase 1A)
- EGLN3 (egl-9 family hypoxia inducible factor 3)
- EHBP1 (EH domain binding protein 1)
- EIF4G3 (eukaryotic translation initiation factor 4 gamma 3)
- ELF1 (E74 like ETS transcription factor 1)
- ETFBKMT (electron transfer flavoprotein subunit beta lysine methyltransferase)
- FDFT1 (farnesyl-diphosphate farnesyltransferase 1)
- FLNB (filamin B)
- FOXP1 (forkhead box P1)
- GON4L (gon-4 like)
- GTF2I (general transcription factor IIi)
- HERPUD1 (homocysteine inducible ER protein with ubiquitin like domain 1)
- HM13 (histocompatibility minor 13)
- IGF2BP3 (insulin like growth factor 2 mRNA binding protein 3)
- IGF2R (insulin like growth factor 2 receptor)
- JMJD1C (jumonji domain containing 1C)
- KANSL1 (KAT8 regulatory NSL complex subunit 1)
- KDM4C (lysine demethylase 4C)
- KEAP1 (kelch like ECH associated protein 1)
- KPNA6 (karyopherin subunit alpha 6)
- MAP4K4 (mitogen-activated protein kinase kinase kinase kinase 4)
- MARF1 (meiosis regulator and mRNA stability factor 1)
- MED15 (mediator complex subunit 15)
- MEIS2 (Meis homeobox 2)
- NDE1 (nudE neurodevelopment protein 1)
- NFAT5 (nuclear factor of activated T cells 5)
- NFIX (nuclear factor I X)
- PANK2 (pantothenate kinase 2)
- PHACTR4 (phosphatase and actin regulator 4)
- PHF21A (PHD finger protein 21A)
- PI4KA (phosphatidylinositol 4-kinase alpha)
- PRPF31 (pre-mRNA processing factor 31)
- PRRC2B (proline rich coiled-coil 2B)
- PTK2 (protein tyrosine kinase 2)
- RACGAP1 (Rac GTPase activating protein 1)
- SAMD4A (sterile alpha motif domain containing 4A)
- SEPTIN9 (septin 9)
- SMAD7 (SMAD family member 7)
- SORBS1 (sorbin and SH3 domain containing 1)
- SOX6 (SRY-box transcription factor 6)
- SPEN (spen family transcriptional repressor)
- SRPK2 (SRSF protein kinase 2)
- TAOK3 (TAO kinase 3)
- TBC1D14 (TBC1 domain family member 14)
- TCF4 (transcription factor 4)
- TGIF1 (TGFB induced factor homeobox 1)
- THRAP3 (thyroid hormone receptor associated protein 3)
- TLE2 (TLE family member 2, transcriptional corepressor)
- TNRC18 (trinucleotide repeat containing 18)
- TRAPPC9 (trafficking protein particle complex subunit 9)
- UBE2V1 (ubiquitin conjugating enzyme E2 V1)
- USP34 (ubiquitin specific peptidase 34)
- USP7 (ubiquitin specific peptidase 7)
- VEGFA (vascular endothelial growth factor A)
- ZMYND8 (zinc finger MYND-type containing 8)

Transcription factor: ZNF384 (zinc finger protein 384)
